Organism: Homo sapiens
Source: MSigDB C2, Enrichment Map gene sets

Genes (14):
- CD40 (CD40 molecule)
- CD40LG (CD40 ligand)
- CHUK (component of inhibitor of nuclear factor kappa B kinase complex)
- ELP1 (elongator acetyltransferase complex subunit 1)
- IKBKB (inhibitor of nuclear factor kappa B kinase subunit beta)
- IKBKG (inhibitor of nuclear factor kappa B kinase regulatory subunit gamma)
- MAP3K1 (mitogen-activated protein kinase kinase kinase 1)
- MAP3K14 (mitogen-activated protein kinase kinase kinase 14)
- NFKB1 (nuclear factor kappa B subunit 1)
- NFKBIA (NFKB inhibitor alpha)
- RELA (RELA proto-oncogene, NF-kB subunit)
- TNFAIP3 (TNF alpha induced protein 3)
- TRAF3 (TNF receptor associated factor 3)
- TRAF6 (TNF receptor associated factor 6)

Pathway: BIOCARTA_CD40_PATHWAY
